tyrosine metabolic process (GO:0006570)
Caenorhabditis elegans, WormEnrichr library GO Biological Process AutoRIF Predicted zscore

Set type: genes predicted for the term from their co-expression with genes already linked to it

Genes (200):
K09F5.6, rhgf-1, gpb-1, rbc-1, cla-1, dip-2, nrx-1, rig-1, rig-3, sad-1, vab-3, cdh-1, magi-1, unc-103, cpna-5, wdfy-3, unc-80, C29H12.6, unc-10, nhl-3, apl-1, crb-1, plc-1, twk-2, nca-2,
zoo-1, vab-1, nlr-1, max-1, rbc-2, dlg-1, unc-33, kpc-1, ncam-1, bug-1, jac-1, ptp-1, F33G12.6, C11E4.6, cest-19, camt-1, unc-2, nep-21, F25F8.1, K05F1.6, egl-2, hlb-1, apa-2, aex-3, dys-1,
cfi-1, unc-18, M02E1.1, exc-7, zag-1, ckr-2, mgl-3, unc-13, tba-5, rbf-1, spc-1, unc-14, jmjd-3.1, rpm-1, dyn-1, zfh-2, pitp-1, mpz-1, T28D6.4, pef-1, fmi-1, frm-8, rpi-2, unc-1, fmil-1,
syd-1, ephx-1, cbp-1, unc-36, unc-104, F26F12.3, mig-39, lst-6, unc-73, madd-2, pac-1, mig-38, Y54G2A.26, ddr-2, unc-53, daf-5, ldb-1, lin-59, trk-1, B0198.3, cdka-1, ddr-1, W03G11.4, mapk-15, jph-1,
che-3, anoh-2, zfp-1, Y64G10A.7, sup-37, sipa-1, che-12, ccb-1, Y97E10AR.1, Y39G10AR.11, ttyh-1, dgk-3, dep-1, dmsr-8, lad-2, hif-1, qui-1, gid-2, F28C1.3, ZK265.7, plx-1, H10E21.5, hda-4, jip-1, bam-2,
cdh-9, egl-19, sax-7, F07C6.4, ptp-3, plx-2, shn-1, toca-1, toe-4, tag-278, tub-2, fln-2, slo-1, ten-1, syg-1, ctbp-1, tol-1, unc-44, F28E10.1, dgk-1, M03C11.1, gei-8, daf-4, lin-14, daf-8,
unc-79, unc-70, jnk-1, C02B10.3, gogo-1, unc-41, set-16, gpa-7, let-526, inx-1, tpa-1, sma-9, rgs-6, F54C8.6, egl-8, miz-1, syd-2, par-1, hmr-1, vps-50, lin-17, set-19, F10E7.9, atgp-1, ZK287.1,
Y73F8A.5, daf-19, Y67D8C.9, pde-3, egl-10, syg-2, F32B5.7, unc-26, rga-9, unc-16, grk-2, lgc-39, mfsd-6, unc-7, olrn-1, acy-1, frm-3, unc-9, ptl-1, F54E4.3, gbb-1, marc-5, Y43F8C.3, F10G8.8, klc-2
